# ZFX (zinc finger protein X-linked)

Organism: Homo sapiens
Source: ChEA3 tissue library, circulatory
Content: genes co-expressed with the factor in samples of this tissue

Co-expressed genes (300):
ZNF557, MGA, ZNF426, LIN7C, ZNF234, STRN3, FBXW7, ZNF252P, ZNF451, PEX13, TOR1AIP2, SBNO1, OTUD7B, GDAP2, MORC3, SLC35F5, ATL3, INTS2, PALS2, SUDS3, HACE1, TULP4, ZYG11B, RUFY2, METTL15,
EXOC8, TMEM184C, RC3H1, INPP5B, DCUN1D1, ZNF765, ACOX1, NAPG, UBR2, AFG2A, ZNF28, ZNF568, SOCS6, CDKAL1, ANGEL2, FNIP1, MDM2, PIK3C3, MCM9, ATF2, RO60, POMK, RP11-113D6.10, MIB1, MTHFD2L,
STXBP4, RLIM, CUL5, CACUL1, ATP6V0A2, SDCCAG8, DCUN1D4, RAB33B, ZNF813, REST, ZZZ3, ZNF570, LIN54, BROX, ZNF490, EPS15, SMAD4, ZNF780A, FOXN2, PTPN4, CCNT1, SP3, CEP97, ACAP2, ZNF717,
CARNMT1, ATP7A, ARIH1, ZBTB11, DUSP19, PPP6R3, EXOSC6, ABRAXAS1, ZNF518B, RSRC1, RBM27, ZNF543, ZNF623, HCFC2, ZNF224, PELI2, ACVR2A, SLC4A7, ITPRIPL2, CEP44, FBXL20, ZNF286A, CTD-2245F17.3, POLK, CSNK1G3,
CNOT2, ERCC6L2, RAP2A, GTPBP10, SLC30A7, SLX4IP, ZNF250, PRELID2, ORC2, RBM12B, DCUN1D3, KLHL42, APPBP2, ZNF626, ZNF555, TRIM38, NMNAT1, VMA21, ZNF772, KDM5A, IRGQ, DCAF16, TMTC3, EIF2S3, MIOS,
PTCD3, MTMR9, ZNF639, ZNF780B, SIKE1, TBL1XR1, APPL1, CTDSPL2, ETNK1, NUGGC, SNX27, ZNF674, CEP57L1, PDS5B, ZNF200, ZNF124, SPICE1, ZNF614, SMU1, GPALPP1, TTC39B, SLC60A2, POLI, PAPOLG, EDEM3,
AKAP10, FBXL4, TMEM260, ZCCHC7, CHIC1, HAPSTR1, PYGO1, DYRK1A, RNF2, KATNAL1, MTR, ZNF225, SLC25A51, MTPAP, STAM2, PIAS2, CNTLN, TNRC6B, SMAD5, ZDHHC21, KRR1, CSNK1A1, ZNF460, RBBP5, ADAM17,
MEIS1, ZNF493, TRAPPC2, CREB1, ZNF766, ASB7, ARHGAP12, ATE1, MED13, ZNF548, GIGYF2, ZFAND4, SLC30A6, CARF, GOLM2, ZNF546, ZNF761, RIF1, RPE, POLR2M, CPSF2, CROCCP3, SLC1A6, MPHOSPH9, TMEM67,
ALG10B, THAP5, C12orf60, VCPIP1, CEP43, GALK2, ZNF611, ZSCAN29, ZBED6, TASOR, MYO9A, ANKRD13C, BNIP2, PPP1R12A, NT5DC3, UBA6, YOD1, CLPX, TRIM13, SRFBP1, NAPB, SLC39A9, DPP8, ZBTB6, PAFAH1B2,
BIRC6, PGBD4, MTX3, NCOA3, BRWD1, RFTN2, TMEM33, ERBIN, TCEANC, ST7L, ZNF268, RAB11FIP2, FBXO22, PTBP2, SLC35A3, NOL9, PPP4R2, PRKD3, ZNF788P, TRIM33, CEP76, RMND5A, MATR3, AMY2B, FBXO3,
AVL9, HECTD1, NAA30, NUP43, TOGARAM2, MAN1A2, ZNF264, DNAI4, EIF4E, KLHDC1, GTF2A1, MLH3, ZNF148, TMEM64, ZBP1, ZNF566, FMR1, MCF2L2, DDX6, ZNF891, FAM204A, ZNF440, PIGN, RP11-10O17.1, ACVR2B,
GAN, DR1, ZNF24, MRPL42, XPO4, RSPRY1, TTC17, MMS22L, DNAL1, RAPGEF6, PPP1CB, ZMYM1, TMED8, ZNF790, PTEN, TMEM41B, ZNF486, MDM4, MED17, REEP3, TMX1, SLC30A4, CRPPA, KIF27, RP11-214J9.1
